glandular epithelial cell maturation
Rattus norvegicus, Gene Ontology annotations

The developmental process, independent of morphogenetic (shape) change, that is required for a glandular epithelial cell to attain its fully functional state. A glandular epithelial cell is a columnar/cuboidal epithelial cell is a cell found in a two dimensional sheet with a free surface exposed to the lumen of a gland.

Identifier: GO:0002071
Parent terms: is a columnar/cuboidal epithelial cell maturation; part of glandular epithelial cell development
Aspect: biological process
Evidence codes: ISO sequence orthology

Genes annotated directly (1):
- Gpat4 (glycerol-3-phosphate acyltransferase 4): acts upstream of or within, ISO
